Organism: Rattus norvegicus
Source: miEAA, GO Annotations indirect mature

microRNAs (2):
- rno-miR-128-3p
- rno-miR-146a-5p

microRNA set: synaptic vesicle priming (GO:0016082)
